Organism: Danio rerio
Source: Gene Ontology annotations
Aspect: biological process
Evidence codes: IBA biological aspect of ancestor; IGI genetic interaction; IMP mutant phenotype

Genes annotated directly (24):
- anln (anillin, actin binding protein): acts upstream of or within, IMP PMID:24676636
- apol1 (apolipoprotein L1): acts upstream of or within, IMP PMID:26147622
- brca2 (BRCA2 DNA repair associated): acts upstream of or within, IMP PMID:29707605
- clvs2 (clavesin 2): acts upstream of or within, IMP PMID:34874915
- coq8b (coenzyme Q8B): acts upstream of or within, IMP PMID:24270420
- foxc1a (forkhead box C1a): acts upstream of or within, IGI with ZFIN:ZDB-MRPHLNO-050824-3, ZFIN:ZDB-MRPHLNO-061111-2 PMID:24854274; IMP PMID:24854274
- gla (galactosidase, alpha): acts upstream of or within, IMP PMID:35242583
- glcci1b (glucocorticoid induced 1b): involved in, IBA
- hand2 (heart and neural crest derivatives expressed 2): acts upstream of or within, IGI with ZFIN:ZDB-GENO-240917-1, ZFIN:ZDB-MRPHLNO-080930-4 PMID:36359386; IGI with ZFIN:ZDB-MRPHLNO-080930-4, ZFIN:ZDB-MRPHLNO-090121-1 PMID:36359386; IMP PMID:36359386
- inf2 (inverted formin 2): acts upstream of or within, IMP PMID:26086034
- iqgap2 (IQ motif containing GTPase activating protein 2): acts upstream of or within, IMP PMID:26154927
- kank2 (KN motif and ankyrin repeat domains 2): acts upstream of or within, IMP PMID:25961457
- kirrel2 (kirre like nephrin family adhesion molecule 2): acts upstream of or within, IMP PMID:20233749
- kmo (kynurenine 3-monooxygenase): acts upstream of or within, IMP PMID:27020856
- lmx1bb (LIM homeobox transcription factor 1, beta b): acts upstream of or within, IGI with ZFIN:ZDB-MRPHLNO-050824-3, ZFIN:ZDB-MRPHLNO-061111-2 PMID:24854274; IMP PMID:24854274
- mpped2 (metallophosphoesterase domain containing 2b): acts upstream of or within, IMP PMID:22479191
- myh9a (myosin, heavy chain 9a, non-muscle): acts upstream of or within, IMP PMID:21849970; IMP PMID:26147622
- osr1 (odd-skipped related transcription factor 1): acts upstream of or within, IGI with ZFIN:ZDB-GENO-240917-1, ZFIN:ZDB-MRPHLNO-080930-4 PMID:36359386; IGI with ZFIN:ZDB-MRPHLNO-080930-4, ZFIN:ZDB-MRPHLNO-090121-1 PMID:36359386; IMP PMID:36359386
- prkceb (protein kinase C, epsilon b): acts upstream of or within, IMP PMID:25962121
- shroom3 (shroom family member 3): acts upstream of or within, IMP PMID:25273069
- slc43a1a (solute carrier family 43 member 1a): acts upstream of or within, IMP PMID:19443642
- srgap2 (SLIT-ROBO Rho GTPase activating protein 2): involved in, IMP PMID:29242313
- thsd7aa (thrombospondin, type I, domain containing 7Aa): acts upstream of or within, IMP PMID:28814510
- tyro3 (TYRO3 protein tyrosine kinase): acts upstream of or within, IMP PMID:30429374

GO term: podocyte development
The process whose specific outcome is the progression of a glomerular visceral epithelial cell over time, from its formation to the mature structure. A glomerular visceral epithelial cell is a specialized epithelial cell that contains 'feet' that interdigitate with the 'feet' of other glomerular epithelial cells.
Identifier: GO:0072015
Synonyms: glomerular visceral epithelial cell development
Parent terms: is a glomerular epithelial cell development; part of podocyte differentiation
